# RNA destabilization

Organism: Escherichia coli K-12
Source: Gene Ontology annotations
Aspect: biological process
Evidence codes: IMP mutant phenotype

Any process that decreases the stability of an RNA molecule, making it more vulnerable to degradative processes.

Genes annotated directly (2):
- rapZ (RNase adaptor protein RapZ): acts upstream of or within, IMP PMID:17824929
- rppH (RNA pyrophosphohydrolase): involved in, IMP PMID:18202662

Further genes annotated to more specific terms (2):
mqsR, pcnB

Identifier: GO:0050779
Parent terms: is a positive regulation of catabolic process; is a regulation of RNA stability; is a positive regulation of RNA metabolic process
Regulates: positively regulates RNA catabolic process
Child terms with annotated genes: mRNA destabilization (3)
